Organism: Homo sapiens
Source: miEAA, miRPathDB GO Biological process mature

microRNAs (2):
hsa-miR-1-3p, hsa-miR-3659

microRNA set: positive regulation of calcium ion transmembrane transport
